Organism: Homo sapiens
Source: Comparative Toxicogenomics Database

Marker or mechanism genes (2):
- CCAR2 (cell cycle and apoptosis regulator 2): PMID 24252177
- SIRT1 (sirtuin 1): PMID 24252177

Therapeutic target genes (2):
- NMNAT1 (nicotinamide nucleotide adenylyltransferase 1): PMID 27822499
- UBE4B (ubiquitination factor E4B): PMID 27822499

Disease: Wallerian Degeneration
Identifier: MESH:D014855
